Organism: Homo sapiens
Source: Enrichr library Rummagene transcription factors
Set type: gene sets mined from supplementary tables of open-access papers
Resource: https://rummagene.com/

Genes (88):
- ADAM19 (ADAM metallopeptidase domain 19)
- ALCAM (activated leukocyte cell adhesion molecule)
- ALOX5AP (arachidonate 5-lipoxygenase activating protein)
- ASAH1 (N-acylsphingosine amidohydrolase 1)
- CARMIL1 (capping protein regulator and myosin 1 linker 1)
- CD226 (CD226 molecule)
- CD2AP (CD2 associated protein)
- CD6 (CD6 molecule)
- CD74 (CD74 molecule)
- CIAO2B (cytosolic iron-sulfur assembly component 2B)
- CRYBG1 (crystallin beta-gamma domain containing 1)
- CXCL16 (C-X-C motif chemokine ligand 16)
- DSG2 (desmoglein 2)
- DUS2 (dihydrouridine synthase 2)
- ECE1 (endothelin converting enzyme 1)
- EPCAM (epithelial cell adhesion molecule)
- F13A1 (coagulation factor XIII A chain)
- F2RL1 (F2R like trypsin receptor 1)
- FBP1 (fructose-bisphosphatase 1)
- FGD2 (FYVE, RhoGEF and PH domain containing 2)
- FILIP1L (filamin A interacting protein 1 like)
- GCSAM (germinal center associated signaling and motility)
- GDPD5 (glycerophosphodiester phosphodiesterase domain containing 5)
- GPR35 (G protein-coupled receptor 35)
- GPR63 (G protein-coupled receptor 63)
- GRAMD2B (GRAM domain containing 2B)
- GSN (gelsolin)
- HLA-DMB (major histocompatibility complex, class II, DM beta)
- IFI30 (IFI30 lysosomal thiol reductase)
- IL18R1 (interleukin 18 receptor 1)
- ILDR1 (immunoglobulin like domain containing receptor 1)
- IRF5 (interferon regulatory factor 5)
- IRF8 (interferon regulatory factor 8)
- ITGA1 (integrin subunit alpha 1)
- ITGB4 (integrin subunit beta 4)
- ITGB7 (integrin subunit beta 7)
- KDF1 (keratinocyte differentiation factor 1)
- KIAA0930 (KIAA0930)
- LAX1 (lymphocyte transmembrane adaptor 1)
- LGALS3 (galectin 3)
- LRRK2 (leucine rich repeat kinase 2)
- LSP1 (lymphocyte specific protein 1)
- LSR (lipolysis stimulated lipoprotein receptor)
- MAP3K9 (mitogen-activated protein kinase kinase kinase 9)
- MAPK13 (mitogen-activated protein kinase 13)
- MARVELD2 (MARVEL domain containing 2)
- MAT2A (methionine adenosyltransferase 2A)
- MCUB (mitochondrial calcium uniporter dominant negative subunit beta)
- METAP1D (methionyl aminopeptidase type 1D, mitochondrial)
- MNS1 (meiosis specific nuclear structural 1)
- MYCL (MYCL proto-oncogene, bHLH transcription factor)
- MYCLP1 (MYCL pseudogene 1)
- NAAA (N-acylethanolamine acid amidase)
- NCCRP1 (NCCRP1, F-box associated domain containing)
- P2RY6 (pyrimidinergic receptor P2Y6)
- PATJ (PATJ crumbs cell polarity complex component)
- PERP (p53 apoptosis effector related to PMP22)
- PHF11 (PHD finger protein 11)
- PHLDA2 (pleckstrin homology like domain family A member 2)
- PIK3R5 (phosphoinositide-3-kinase regulatory subunit 5)
- PLEKHM3 (pleckstrin homology domain containing M3)
- PLEKHO1 (pleckstrin homology domain containing O1)
- PLXDC1 (plexin domain containing 1)
- PPFIA4 (PPFI scaffold protein A4)
- PPM1M (protein phosphatase, Mg2+/Mn2+ dependent 1M)
- PPT1 (palmitoyl-protein thioesterase 1)
- PRKAG2 (protein kinase AMP-activated non-catalytic subunit gamma 2)
- RAB11FIP4 (RAB11 family interacting protein 4)
- RAB14 (RAB14, member RAS oncogene family)
- RASGRP3 (RAS guanyl releasing protein 3)
- RASSF4 (Ras association domain family member 4)
- SERPINB10 (serpin family B member 10)
- SGK1 (serum/glucocorticoid regulated kinase 1)
- SLC45A3 (solute carrier family 45 member 3)
- SLFN5 (schlafen family member 5)
- ST14 (ST14 transmembrane serine protease matriptase)
- STRIP2 (striatin interacting protein 2)
- SYNM (synemin)
- TGM2 (transglutaminase 2)
- TMEM106A (transmembrane protein 106A)
- TMSB10 (thymosin beta 10)
- TMSB4X (thymosin beta 4 X-linked)
- TRIB2 (tribbles pseudokinase 2)
- TRMT2A (tRNA methyltransferase 2A)
- UBE2T (ubiquitin conjugating enzyme E2 T)
- UNC93B1 (unc-93B1 regulator of TLR signaling)
- VPS50 (VPS50 subunit of EARP/GARPII complex)
- WDFY4 (WDFY family member 4)

Set: PMC8489726-pbio.3001394.s016.xlsx-A-ZEB1 Occupancy Plot-Gene Symbol ZEB1
Study: PMC8489726
